Organism: Mus musculus
Source: CellMarker 2.0
Tissue: Kidney
Condition: normal

Marker genes (2):
- Ccr7 (C-C motif chemokine receptor 7): experiment (PMID 34813503)
- Sell (selectin, lymphocyte): experiment (PMID 34813503)

Cell type: Naive T(Th0) cell, Kidney
Cell Ontology: CL:0000898
Papers: CD153/CD30 signaling promotes age-dependent tertiary lymphoid tissue expansion and kidney injury. The Journal of clinical investigation 2021 (PMID 34813503)
